Organism: Homo sapiens
Source: miEAA, miRTarBase mature

microRNAs (4):
- hsa-miR-2277-3p
- hsa-miR-331-3p
- hsa-miR-4724-5p
- hsa-miR-4780

microRNA set: IL4R
